Organism: Homo sapiens
Source: Rat Genome Database disease ontology annotations
Evidence codes: EXP inferred from experiment; IAGP association of genotype and phenotype; ISO sequence orthology

Genes annotated directly (33):
- BCKDK (branched chain keto acid dehydrogenase kinase): IAGP from ClinVar PMID:25741868
- NOTCH1 (notch receptor 1): EXP from CTD PMID:30455415; IAGP from ClinVar PMID:15472075
- KCNQ1 (potassium voltage-gated channel subfamily Q member 1): IAGP from ClinVar PMID:10090529
- CTNNB1 (catenin beta 1): IAGP from ClinVar PMID:25741868
- SETD5 (SET domain containing 5): IAGP from ClinVar PMID:25741868
- PLAA (phospholipase A2 activating protein): IAGP from ClinVar PMID:16199547
- MT-ATP6 (mitochondrially encoded ATP synthase 6): IAGP from ClinVar; IAGP from ClinVar PMID:18495510
- ROBO2 (roundabout guidance receptor 2): ISO PMID:25691540
- ACTN2 (actinin alpha 2): IAGP from ClinVar PMID:28492532
- ROBO4 (roundabout guidance receptor 4): EXP from CTD PMID:30455415; IAGP from ClinVar PMID:25741868; IAGP from ClinVar PMID:30455415
- NOG (noggin): IAGP from ClinVar PMID:16532400
- NDUFAF8 (NADH:ubiquinone oxidoreductase complex assembly factor 8): IAGP from ClinVar PMID:25741868
- GATA5 (GATA binding protein 5): IAGP PMID:24638895; ISO PMID:22536403 | exacerbates, ISO PMID:21633169
- MEFV (MEFV innate immunity regulator, pyrin): IAGP from ClinVar PMID:10090880
- AGO2 (argonaute RISC catalytic component 2): IAGP from ClinVar PMID:25741868
- SMAD6 (SMAD family member 6): EXP from CTD PMID:30455415; IAGP from ClinVar
- ACVR1 (activin A receptor type 1): ISO PMID:22536403
- TRAF7 (TNF receptor associated factor 7): IAGP from ClinVar PMID:25741868
- NKX2-5 (NK2 homeobox 5): IAGP from ClinVar PMID:28492532
- PDCD10 (programmed cell death 10): IAGP from ClinVar PMID:15543491
- TGFBR1 (transforming growth factor beta receptor 1): IAGP from ClinVar PMID:25741868
- GABRA1 (gamma-aminobutyric acid type A receptor subunit alpha1): IAGP from ClinVar PMID:28492532
- TCP1 (t-complex 1): IAGP from ClinVar PMID:25741868
- SLC2A10 (solute carrier family 2 member 10): IAGP from ClinVar PMID:18774132; IAGP from ClinVar PMID:25741868
- FBN1 (fibrillin 1): IAGP from ClinVar PMID:11875032; IAGP from ClinVar PMID:25741868
- SMAD3 (SMAD family member 3): IAGP from ClinVar PMID:22167769
- WBP11 (WW domain binding protein 11): IAGP from ClinVar PMID:25741868
- VWF (von Willebrand factor): IAGP from ClinVar PMID:16985174
- PEX6 (peroxisomal biogenesis factor 6): IAGP from ClinVar PMID:19877282
- DSP (desmoplakin): IAGP from ClinVar PMID:25741868
- TGFB3 (transforming growth factor beta 3): IAGP from ClinVar PMID:28492532
- CREBBP (CREB binding lysine acetyltransferase): IAGP from ClinVar PMID:25741868
- MGP (matrix Gla protein): EXP from CTD PMID:19350115

Genes annotated directly: IAGP from ClinVar (9):
- ADAMTS19 (ADAM metallopeptidase with thrombospondin type 1 motif 19)
- CELSR1 (cadherin EGF LAG seven-pass G-type receptor 1)
- DSG1 (desmoglein 1)
- FLNA (filamin A)
- KMT5B (lysine methyltransferase 5B)
- LINS1 (lines homolog 1)
- MT-ATP8 (mitochondrially encoded ATP synthase 8)
- PUF60 (poly(U) binding splicing factor 60)
- UNC13A (unc-13 homolog A)

Further genes annotated to more specific terms (17):
FTO LMNA TBX20 BMP4 TRIO ELN SLC17A5 TTN DMD IL6 ENPP1 MMP2 COL4A1 IDUA TBX5 COL9A1 LOC126860794

Disease: bicuspid aortic valve disease
An aortic valve disease that is characterized by the presence of abnormal two-leaflet aortic valve in at least 2 first-degree relatives.
Identifier: DOID:0080332
Synonyms: BAV; bicuspid aortic valve; familial bicuspid aortic valve
Parent terms: is a aortic valve disease
Child terms with annotated genes: aortic valve disease 1 (6); aortic valve disease 2 (15); aortic valve disease 3 (1)
